phosphatidylcholine-sterol O-acyltransferase activator activity
Bos taurus, Gene Ontology annotations

Binds to and increases the activity of phosphatidylcholine-sterol O-acyltransferase.

Identifier: GO:0060228
Parent terms: is a enzyme activator activity
Aspect: molecular function
Evidence codes: IBA biological aspect of ancestor; IEA electronic annotation

Genes annotated directly (4):
- APOA1 (apolipoprotein A1): enables, IEA; IBA
- APOA2 (apolipoprotein A2): enables, IEA
- APOA4 (apolipoprotein A4): enables, IBA; IEA
- APOE (apolipoprotein E): enables, IBA; IEA
